GOBP_POSITIVE_REGULATION_OF_APOPTOTIC_PROCESS_INVOLVED_IN_DEVELOPMENT
Mus musculus, MSigDB 2026.2.Mm, GO biological process

positive regulation of apoptotic process involved in development

Exact source: GO:1904747

Members (8):
Tnfrsf1b, Vdr, Cdkn2a, B4galt1, Tnfrsf1a, Bax, Pml, Notch1
